GO term: trans-Golgi network
Species: Candida tropicalis MYA-3404
Database: Gene Ontology annotations
Description: The network of interconnected tubular and cisternal structures located within the Golgi apparatus on the side distal to the endoplasmic reticulum, from which secretory vesicles emerge. The trans-Golgi network is important in the later stages of protein secretion where it is thought to play a key role in the sorting and targeting of secreted proteins to the correct destination.
Identifier: GO:0005802
Synonyms: TGN; trans Golgi network
Parent terms: is a Golgi apparatus subcompartment
Child terms with annotated genes: trans-Golgi network membrane (1)
Aspect: cellular component
Evidence codes: IEA electronic annotation

Genes annotated directly (1):
- ARL1 (Arf family GTPase): located in, IEA

Further genes annotated to more specific terms (1):
- CTRG_04016 (putative serine/threonine protein kinase)
